frontotemporal dementia and/or amyotrophic lateral sclerosis 6
Homo sapiens, Alliance of Genome Resources disease annotations

An amyotrophic lateral sclerosis that has material basis in mutation in the VCP gene on chromosome 9p13.

Identifier: DOID:0060205
Synonyms: ALS14; amyotrophic lateral sclerosis 14; amyotrophic lateral sclerosis 14, with or without frontotemporal dementia; amyotrophic lateral sclerosis 14 without frontotemporal dementia; amyotrophic lateral sclerosis type 14; amyotrophic lateral sclerosis, with or without frontotemporal dementia
Parent terms: is a Frontotemporal Dementia and/or Amyotrophic Lateral Sclerosis
Evidence codes: IAGP association of genotype and phenotype; IEA electronic annotation

Associated genes (1):
- VCP (valosin containing protein): implicated via orthology, IEA based on CDC48 (Sce), TER94 (Dme) | implicated, IAGP
